# regulation of Wnt signaling pathway

Organism: Homo sapiens
Source: Gene Ontology annotations
Aspect: biological process
Further genes annotated only to more specific terms: 307
Evidence codes: IBA biological aspect of ancestor; IC inferred by curator; IDA direct assay; IEA electronic annotation; IMP mutant phenotype; ISS sequence or structural similarity; NAS non-traceable author statement

Any process that modulates the frequency, rate or extent of the activity of the Wnt signal transduction pathway.

Genes annotated directly (12):
- APP (amyloid beta precursor protein): involved in, IC (occurs in hippocampal formation) PMID:21857966
- CMAHP (cytidine monophospho-N-acetylneuraminic acid hydroxylase, pseudogene): involved in, IMP PMID:19890979
- DCDC2 (doublecortin domain containing 2): involved in, IMP PMID:25557784
- FOXL1 (forkhead box L1): involved in, ISS
- GSKIP (GSK3B interacting protein): involved in, IMP PMID:16981698; IBA
- ITGA3 (integrin subunit alpha 3): involved in, IMP PMID:24621570
- MDFIC (MyoD family inhibitor domain containing): involved in, IDA PMID:12192039; IBA
- SENP2 (SUMO specific peptidase 2): involved in, NAS PMID:11896061
- SFRP2 (secreted frizzled related protein 2): involved in, IEA
- SNX3 (sorting nexin 3): involved in, IMP PMID:21725319
- TCF7L1 (transcription factor 7 like 1): involved in, NAS PMID:11085512; NAS PMID:1741298
- TMEM237 (transmembrane protein 237): involved in, IMP PMID:22152675

Genes annotated directly: involved in, IBA (4):
- MDFI (MyoD family inhibitor)
- MDFIC2 (MyoD family inhibitor domain containing 2)
- ANKRD6 (ankyrin repeat domain 6)
- STK11 (serine/threonine kinase 11)

Identifier: GO:0030111
Synonyms: regulation of frizzled signaling pathway; regulation of frizzled signalling pathway; regulation of Wnt receptor signaling pathway; regulation of Wnt receptor signalling pathway; regulation of Wnt-activated signaling pathway
Parent terms: is a regulation of signal transduction
Regulates: regulates Wnt signaling pathway
Child terms with annotated genes: positive regulation of Wnt signaling pathway (143); negative regulation of Wnt signaling pathway (165); regulation of canonical Wnt signaling pathway (256); regulation of non-canonical Wnt signaling pathway (21)
